histone H3K27 trimethyltransferase activity
Rattus norvegicus, Gene Ontology annotations

Catalysis of the reaction: L-lysyl27-[histone H3] + 3 S-adenosyl-L-methionine = 3 H+ + N6,N6,N6-trimethyl-L-lysyl27-[histone H3] + 3 S-adenosyl-L-homocysteine. This reaction is the successive addition of three methyl groups to the unmethylated lysine residue at position 27 of histone H3, producing histone H3K27me3.

Identifier: GO:0140951
Synonyms: histone H3-K27 trimethylase activity; histone H3K27 mono/di/trimethylase activity; histone H3K27 trimethylase activity; histone lysine N-trimethyltransferase activity (H3-K27 specific)
Parent terms: is a histone H3K27 methyltransferase activity
Aspect: molecular function
Evidence codes: IEA electronic annotation; ISO sequence orthology

Genes annotated directly (3):
- Ezh1 (enhancer of zeste 1 polycomb repressive complex 2 subunit): enables, IEA; ISO
- Ezh2 (enhancer of zeste 2 polycomb repressive complex 2 subunit): enables, IEA; ISO
- Nsd3 (nuclear receptor binding SET domain protein 3): enables, IEA; ISO
